# ZNF2 (zinc finger protein 2)

Organism: Homo sapiens
Source: ChEA3 tissue library, liver
Content: genes co-expressed with the factor in samples of this tissue

Co-expressed genes (300):
ZNF396, CHURC1-FNTB, ARPC4-TTLL3, AC008074.1, MISO1, RP11-762I7.5, CTD-2369P2.10, ZNF221, SAAL1, DYRK4, LYG1, TRMT61B, CATSPER3, MRPS22, SPA17, EIF1P7, INMT-MINDY4, COP1, DDX43, AC002985.3, BCCIP, EIF2B3, ZNF576, CTC-260E6.2, RNF25,
C9orf43, ZNF35, DHX40P1, MTIF3, RBM34, CES1P1, BOLA3, LOC102724594, PMF1-BGLAP, ASIP, TSKS, COX7A2, AIMP1, TERF2, RP11-286N22.8, PSMB7, ZFP91-CNTF, FDXACB1, TSLIG1, AC004866.3, RP5-1193P9.4, RP1-249C1.1, AC133104.2, LRRC23, THUMPD2,
RP11-324E6.4, ZNF622, AURKC, TMEM59, SPAG7, TBC1D7, RPL22L1, RBAK-RBAKDN, ZFP69, RAD51C, ZHX1-C8orf76, OR5M12P, RP11-656A10.1, OR4A10P, PRDX4P1, RP11-341A22.1, MTND4LP25, AC018892.8, DEFB106B, IGHVIII-5-2, KRTAP9-11P, MTND4LP31, OR4R1P, RP1-276J11.3, RP13-324D24.1,
AL591704.7, RP11-24P24.1, AC097463.2, GLUD1P9, OR8L1P, RP11-693I21.1, AC005626.3, MED28P4, BRINP2, RP11-323C15.1, TMEM171, RP11-414H17.2, RP11-168J5.2, OR8J3, DEFB104A, MTND4P3, RP11-272G22.1, RP6-14C6.3, RP13-483F6.2, FTLP18, RP11-157E21.2, RP11-554L12.3, AF254982.2, RP11-12D5.6, AC007115.3,
RP11-569H17.1, RP11-56P9.8, AC009237.13, RP11-737F10.1, OR8I4P, RP11-384D10.1, CTC-360J11.5, DEFB108D, GS1-388B5.8, MTCO1P44, OR4A45P, RP11-139F9.1, RP11-275O4.4, RP11-72M10.2, UBE2V1P10, CLNS1A, AC079395.1, CTD-3051L14.14, HLA-DQB3, IGHVII-51-2, IGHVII-67-1, IGKV3-34, RAC1P6, RP11-107P7.2, RP11-700E23.3,
RP11-774G5.1, RP11-790L1.3, RP5-1114G22.1, TXNL1P1, ABHD17AP8, AC087651.1, OR4P4, PSMC1P13, RP11-510D21.2, RP4-657M3.2, RP11-5K16.3, AC013442.1, BRD9P1, DEFB105B, IGHVIII-67-3, LCE3B, OR5BM1P, PGAM3P, RP11-196I18.2, RP11-338I24.1, RP11-478L17.1, RP11-758H6.1, RP4-555N2.4, AC009161.1, CTD-2351A8.1,
MTND1P7, RP11-27G13.5, RP11-313I2.6, RP11-490P13.2, RP11-657G5.2, RP11-80F22.16, SNRPFP3, SS18L2P2, ABC9-43961700F1.1, AC004866.1, AC005042.1, AC006133.3, AC006499.9, AC007322.5, AC008622.1, AC008641.1, AC009121.1, LINC03052, AC010086.5, AC010154.2, AC010518.3, AC011380.1, AC012363.1, AC015818.6, AC016734.1,
AC018902.1, AC022210.1, AC023274.4, AC026449.1, AC027124.3, AC055866.1, AC063956.1, AC063956.2, AC069157.1, AC069499.1, AC073130.2, AC091304.1, AC098784.1, AC104581.1, AC105009.1, AC107399.1, AC126407.1, AC137675.1, AF196972.10, AL049872.1, AL135842.1, AL138751.1, AL158839.1, AL162426.1, AL356135.1,
AP001888.1, BPY2DP, CDY11P, CDY12P, CDY13P, CDY14P, CDY17P, CDY23P, CDY2B, CDY3P, CDY5P, CDY8P, CDY9P, CH17-184J24.2, CH17-184J24.3, CH17-184J24.4, CH17-184J24.5, CH17-220P3.1, CH17-220P3.2, CH17-220P3.3, CH17-223I5.10, CH17-223I5.7, CHEK2P4, COTL1P2, CR759815.1,
CR847794.1, CT476828.15, CT476828.7, CT476828.8, CTD-2031P19.4, CTD-2526L21.2, CTD-3093M3.1, CTD-3216D2.4, DASS-23B5.2, DASS-397D15.5, DEFB108A, DEFB114, DLGAP5P1, DNAJC19P2, DNAJC19P3, DUX4L1, DUX4L2, DUX4L21, DUX4L3, DUX4L5, DUX4L6, FABP5P13, FAM90A22, FCF1P9, GU182339.6,
GU182343.5, GU182353.5, GU182354.3, GU182354.5, GU182355.5, GU182358.3, HCG19P, HLA-N, HSFY6P, HSFY7P, HSFY8P, IGHD1-1, IGHD1-14, IGHD1-20, IGHD1-26, IGHD1-7, IGHD1OR15-1A, IGHD1OR15-1B, IGHD2-21, IGHD2OR15-2A, IGHD2OR15-2B, IGHD3OR15-3A, IGHD3OR15-3B, IGHD4-11, IGHD4-17,
IGHD4-23, IGHD4-4, IGHD4OR15-4A, IGHD4OR15-4B, IGHD5-12, IGHD5-18, IGHD5-24, IGHD5-5, IGHD5OR15-5A, IGHD5OR15-5B, IGHD6-13, IGHD6-19, IGHD6-25, IGHD6-6, IGHD7-27, IGHV1OR16-2, IGHVII-15-1, IGHVII-62-1, IGHVII-65-1, IGHVIII-22-2, IGHVIII-5-1, IGHVIII-67-2, IGKV2D-19, IGKV2D-36, IGKV3D-34
